Organism: Arabidopsis thaliana
Source: AGRIS AtRegNet (part 1 of 2)

DAP-seq targets, PMID 27203113 (4579):
3BETAHSD/D1, A/N-InvD, A/N-InvF, AAC1, AAE14, AAK6, AAO3, AAP1, AAP4, AAT, ABA3, ABC4, ABCA12, ABCB14, ABCB16, ABCB19, ABCB28, ABCB29, ABCB6, ABCC13, ABCC14, ABCC2, ABCE3, ABCF1, ABCG1,
ABCG15, ABCG16, ABCG2, ABCG20, ABCG21, ABCG22, ABCG29, ABCG38, ABCG7, ABCI18, ABI1, ABI2, ABI3, ABIL4, ABS2, ACA10, ACA2, ACA4, ACA7, ACA8, ACAT2, ACHT3, ACHT5, ACI1, ACL,
ACR3, ACR4, ACR7, ACS5, ACT12, ACT3, ACT4, ACX4, ACX6, ADF1, ADF11, ADF5, ADG1, ADK1, ADR1, ADS1, ADT2, ADT5, AFB5, AFH1, AFH14, AFP2, AGD6, AGF1, AGF2,
AGL62, AGL77, AGL79, AGL8, AGO1, AGO10, AGO5, AGO9, AGP1, AGP15, AGP17, AGP20, AGP27, AGP41, AHG1, AHL18, AHL22, AIG2L, AIL5, AIM1, AIRP2, AKR4C8, AL5, AL6, ALA2,
ALC, ALDH22A1, ALDH2B7, ALDH2C4, ALDH3H1, ALDH5F1, ALE1, ALE2, ALPHA-SNAP2, ALY1, AME3, AMP1, AMT1;3, AMT1;5, AMY1, ANK, ANL2, ANN5, AO1, AOC1, AOP1, APA1, APC2, APC6, APD1,
APL, APL2, APPB1, APRL5, APRR2, APT4, APTX, APX5, APX6, APY1, APY2, ARA12, ARA4, ARC6, ARD4, ARF10, ARF11, ARF16, ARF1A1C, ARF6, ARF9, ARFA1D, ARFA1F, ARG1, ARK3,
ARLA1A, ARO1, ARP2, ARPC1A, ARPC3, ARSK1, ASA1, ASA2, ASG1, ASG8, ASL1, ASP1, ASP2, ASPG1, AST91, AT1G01130, AT1G01225, AT1G01250, AT1G01300, AT1G01320, AT1G01453, AT1G01540, AT1G01640, AT1G01830, AT1G02030,
AT1G02110, AT1G02210, AT1G02305, AT1G02470, AT1G02650, AT1G02670, AT1G02810, AT1G02813, AT1G02870, AT1G03010, AT1G03020, AT1G03210, AT1G03250, AT1G03290, AT1G03365, AT1G03390, AT1G03440, AT1G03540, AT1G03610, AT1G03710, AT1G03830, AT1G04000, AT1G04030, AT1G04140, AT1G04171,
AT1G04210, AT1G04330, AT1G04380, AT1G04425, AT1G04680, AT1G04684, AT1G04850, AT1G04880, AT1G04990, AT1G05170, AT1G05250, AT1G05280, AT1G05310, AT1G05370, AT1G05410, AT1G05540, AT1G05615, AT1G05790, AT1G05910, AT1G05990, AT1G06002, AT1G06020, AT1G06050, AT1G06090, AT1G06120,
AT1G06148, AT1G06470, AT1G06630, AT1G06640, AT1G06890, AT1G06990, AT1G07135, AT1G07190, AT1G07280, AT1G07473, AT1G07476, AT1G07650, AT1G07750, AT1G07760, AT1G07840, AT1G08170, AT1G08230, AT1G08270, AT1G08315, AT1G08580, AT1G09460, AT1G09550, AT1G09580, AT1G09880, AT1G09900,
AT1G09980, AT1G10090, AT1G10310, AT1G10340, AT1G10380, AT1G10385, AT1G10410, AT1G10417, AT1G10490, AT1G10530, AT1G10580, AT1G10610, AT1G10690, AT1G10750, AT1G10865, AT1G11040, AT1G11070, AT1G11170, AT1G11175, AT1G11210, AT1G11340, AT1G11410, AT1G11730, AT1G11740, AT1G11925,
AT1G11940, AT1G11960, AT1G12070, AT1G12080, AT1G12250, AT1G12320, AT1G12380, AT1G12411, AT1G12500, AT1G12600, AT1G12660, AT1G12805, AT1G12930, AT1G12960, AT1G13000, AT1G13050, AT1G13130, AT1G13350, AT1G13360, AT1G13370, AT1G13460, AT1G13608, AT1G13635, AT1G13780, AT1G13920,
AT1G13930, AT1G14225, AT1G14230, AT1G14240, AT1G14250, AT1G14260, AT1G14270, AT1G14430, AT1G14600, AT1G14686, AT1G14688, AT1G14710, AT1G14755, AT1G14940, AT1G15140, AT1G15150, AT1G15200, AT1G15350, AT1G15450, AT1G15530, AT1G15560, AT1G15630, AT1G15670, AT1G15680, AT1G15740,
AT1G15772, AT1G15940, AT1G16025, AT1G16210, AT1G16500, AT1G16510, AT1G16550, AT1G16760, AT1G16790, AT1G17200, AT1G17270, AT1G17345, AT1G17410, AT1G17430, AT1G17510, AT1G17630, AT1G17910, AT1G17940, AT1G18120, AT1G18170, AT1G18265, AT1G18280, AT1G18530, AT1G18550, AT1G18610,
AT1G18660, AT1G18720, AT1G18740, AT1G18760, AT1G18770, AT1G18960, AT1G19000, AT1G19025, AT1G19110, AT1G19170, AT1G19310, AT1G19380, AT1G19415, AT1G19620, AT1G19690, AT1G19830, AT1G19835, AT1G19840, AT1G19860, AT1G19900, AT1G20110, AT1G20220, AT1G20320, AT1G20530, AT1G20540,
AT1G20640, AT1G20657, AT1G20823, AT1G20880, AT1G20925, AT1G21020, AT1G21050, AT1G21070, AT1G21140, AT1G21320, AT1G21323, AT1G21326, AT1G21370, AT1G21480, AT1G21490, AT1G21580, AT1G21651, AT1G21722, AT1G22320, AT1G22350, AT1G22403, AT1G22490, AT1G22700, AT1G22720, AT1G22830,
AT1G23100, AT1G23110, AT1G23200, AT1G23240, AT1G23330, AT1G23350, AT1G23450, AT1G23510, AT1G23520, AT1G23640, AT1G23710, AT1G23970, AT1G23990, AT1G24060, AT1G24160, AT1G24310, AT1G24388, AT1G24485, AT1G24530, AT1G24733, AT1G24792, AT1G25370, AT1G25400, AT1G25422, AT1G25460,
AT1G25550, AT1G25570, AT1G26208, AT1G26430, AT1G26550, AT1G26660, AT1G26720, AT1G26795, AT1G26920, AT1G26921, AT1G27040, AT1G27060, AT1G27090, AT1G27120, AT1G27190, AT1G27200, AT1G27210, AT1G27595, AT1G27660, AT1G28080, AT1G28090, AT1G28260, AT1G28307, AT1G28310, AT1G28390,
AT1G28630, AT1G28720, AT1G28815, AT1G28870, AT1G29025, AT1G29080, AT1G29100, AT1G29120, AT1G29190, AT1G29195, AT1G29240, AT1G29270, AT1G29290, AT1G29430, AT1G29540, AT1G29550, AT1G29570, AT1G29600, AT1G29660, AT1G29700, AT1G29720, AT1G29785, AT1G29790, AT1G29800, AT1G30060,
AT1G30070, AT1G30200, AT1G30320, AT1G30350, AT1G30475, AT1G30640, AT1G30700, AT1G30740, AT1G30795, AT1G30814, AT1G30945, AT1G31000, AT1G31050, AT1G31072, AT1G31130, AT1G31150, AT1G31220, AT1G31245, AT1G31310, AT1G31355, AT1G31450, AT1G31750, AT1G31780, AT1G32045, AT1G32280,
AT1G32337, AT1G32385, AT1G32415, AT1G32460, AT1G32730, AT1G32780, AT1G32890, AT1G32950, AT1G33135, AT1G33740, AT1G33760, AT1G33840, AT1G33890, AT1G33910, AT1G33930, AT1G34030, AT1G34040, AT1G34042, AT1G34110, AT1G34220, AT1G34250, AT1G34315, AT1G34418, AT1G34500, AT1G34545,
AT1G34575, AT1G35270, AT1G35330, AT1G35510, AT1G35590, AT1G35745, AT1G35760, AT1G35830, AT1G35890, AT1G36010, AT1G36050, AT1G43005, AT1G43690, AT1G43940, AT1G44160, AT1G44542, AT1G44760, AT1G44770, AT1G44790, AT1G44830, AT1G45120, AT1G45230, AT1G45248, AT1G45688, AT1G47340,
AT1G47570, AT1G47765, AT1G48010, AT1G48080, AT1G48090, AT1G48250, AT1G48490, AT1G48550, AT1G48745, AT1G49032, AT1G49210, AT1G49250, AT1G49420, AT1G49450, AT1G49560, AT1G49850, AT1G49990, AT1G50020, AT1G50120, AT1G50130, AT1G50580, AT1G50650, AT1G50720, AT1G51340, AT1G51830,
AT1G52000, AT1G52060, AT1G52100, AT1G52130, AT1G52140, AT1G52190, AT1G52191, AT1G52320, AT1G52347, AT1G52415, AT1G52420, AT1G52470, AT1G52490, AT1G52540, AT1G52565, AT1G52750, AT1G52780, AT1G52820, AT1G52855, AT1G52870, AT1G52900, AT1G52910, AT1G53070, AT1G53180, AT1G53200,
AT1G53635, AT1G53860, AT1G54050, AT1G54095, AT1G54217, AT1G54240, AT1G54530, AT1G54920, AT1G55030, AT1G55270, AT1G55360, AT1G55430, AT1G55450, AT1G55530, AT1G55604, AT1G55675, AT1G55690, AT1G55750, AT1G55928, AT1G56130, AT1G56140, AT1G56145, AT1G56220, AT1G56230, AT1G56300,
AT1G56385, AT1G56480, AT1G56490, AT1G57550, AT1G57590, AT1G57660, AT1G57710, AT1G57790, AT1G58050, AT1G58150, AT1G58220, AT1G58248, AT1G58410, AT1G58420, AT1G58460, AT1G58602, AT1G59710, AT1G59800, AT1G59910, AT1G59970, AT1G60010, AT1G60230, AT1G60380, AT1G60590, AT1G60690,
AT1G60990, AT1G61260, AT1G61270, AT1G61475, AT1G61550, AT1G61590, AT1G61600, AT1G61660, AT1G61670, AT1G61740, AT1G61750, AT1G61780, AT1G61790, AT1G61840, AT1G61850, AT1G61890, AT1G61920, AT1G61960, AT1G62050, AT1G62070, AT1G62120, AT1G62225, AT1G62250, AT1G62270, AT1G62310,
AT1G62330, AT1G62350, AT1G62370, AT1G62420, AT1G62520, AT1G62660, AT1G62690, AT1G62766, AT1G62770, AT1G62780, AT1G62840, AT1G62860, AT1G62870, AT1G62981, AT1G63010, AT1G63040, AT1G63205, AT1G63206, AT1G63220, AT1G63300, AT1G63420, AT1G63490, AT1G63520, AT1G63580, AT1G63840,
AT1G63850, AT1G64010, AT1G64035, AT1G64065, AT1G64240, AT1G64250, AT1G64260, AT1G64360, AT1G64405, AT1G64450, AT1G64470, AT1G64600, AT1G64910, AT1G65010, AT1G65110, AT1G65240, AT1G65352, AT1G65570, AT1G65710, AT1G65920, AT1G66090, AT1G66130, AT1G66180, AT1G66300, AT1G66460,
AT1G66500, AT1G66610, AT1G66660, AT1G66810, AT1G66890, AT1G66940, AT1G67000, AT1G67010, AT1G67050, AT1G67328, AT1G67340, AT1G67410, AT1G67530, AT1G67540, AT1G67570, AT1G67580, AT1G67600, AT1G67645, AT1G67750, AT1G67850, AT1G67865, AT1G68140, AT1G68260, AT1G68330, AT1G68400,
AT1G68470, AT1G68490, AT1G68526, AT1G68552, AT1G68570, AT1G68630, AT1G68810, AT1G68845, AT1G68875, AT1G68940, AT1G68945, AT1G69030, AT1G69060, AT1G69110, AT1G69130, AT1G69190, AT1G69350, AT1G69420, AT1G69430, AT1G69526, AT1G69800, AT1G69828, AT1G69840, AT1G69860, AT1G69890,
AT1G69980, AT1G69990, AT1G70000, AT1G70020, AT1G70120, AT1G70130, AT1G70220, AT1G70420, AT1G70518, AT1G70570, AT1G70640, AT1G70680, AT1G70720, AT1G70750, AT1G70780, AT1G70782, AT1G70820, AT1G70990, AT1G71300, AT1G71430, AT1G71500, AT1G71680, AT1G71695, AT1G71710, AT1G71870,
AT1G72010, AT1G72130, AT1G72200, AT1G72250, AT1G72290, AT1G72340, AT1G72430, AT1G72480, AT1G72570, AT1G72600, AT1G72690, AT1G72800, AT1G72852, AT1G73090, AT1G73210, AT1G73490, AT1G73510, AT1G73600, AT1G73602, AT1G73610, AT1G73660, AT1G74150, AT1G74250, AT1G74320, AT1G74330,
AT1G74360, AT1G74460, AT1G74470, AT1G74620, AT1G74640, AT1G75000, AT1G75050, AT1G75140, AT1G75300, AT1G75370, AT1G75490, AT1G75580, AT1G75590, AT1G75600, AT1G75730, AT1G75800, AT1G75880, AT1G76185, AT1G76210, AT1G76240, AT1G76250, AT1G76360, AT1G76370, AT1G76460, AT1G76520,
AT1G76600, AT1G76700, AT1G76728, AT1G76770, AT1G76800, AT1G76910, AT1G76994, AT1G77200, AT1G77280, AT1G77330, AT1G77405, AT1G77580, AT1G77640, AT1G77650, AT1G77660, AT1G77800, AT1G77840, AT1G77960, AT1G78230, AT1G78310, AT1G78500, AT1G78520, AT1G78780, AT1G78790, AT1G78860,
AT1G78895, AT1G78910, AT1G78915, AT1G78922, AT1G78930, AT1G79100, AT1G79120, AT1G79150, AT1G79170, AT1G79190, AT1G79510, AT1G79720, AT1G80060, AT1G80130, AT1G80440, AT1G80450, AT1G80530, AT1G80540, AT1G80620, AT2G01010, AT2G01020, AT2G01023, AT2G01090, AT2G01580, AT2G01600,
AT2G01610, AT2G01900, AT2G01913, AT2G01920, AT2G02060, AT2G02190, AT2G02430, AT2G02570, AT2G02640, AT2G02700, AT2G02870, AT2G02900, AT2G03000, AT2G03240, AT2G03250, AT2G03270, AT2G03360, AT2G03550, AT2G03860, AT2G03955, AT2G03958, AT2G04170, AT2G04190, AT2G04220, AT2G04290,
AT2G04300, AT2G04570, AT2G04740, AT2G04800, AT2G04910, AT2G05040, AT2G05050, AT2G05160, AT2G05320, AT2G05330, AT2G05360, AT2G05920, AT2G06060, AT2G07100, AT2G07170, AT2G07180, AT2G07687, AT2G07811, AT2G07880, AT2G07981, AT2G08986, AT2G09992, AT2G10110, AT2G10256, AT2G10340,
AT2G10940, AT2G10950, AT2G11190, AT2G11220, AT2G11522, AT2G12160, AT2G12325, AT2G12408, AT2G13130, AT2G13300, AT2G13840, AT2G14245, AT2G14378, AT2G14430, AT2G14600, AT2G14710, AT2G14760, AT2G14790, AT2G14810, AT2G14860, AT2G14878, AT2G14910, AT2G14980, AT2G15128, AT2G15130,
AT2G15160, AT2G15170, AT2G15220, AT2G15300, AT2G15440, AT2G15580, AT2G15780, AT2G15960, AT2G16005, AT2G16140, AT2G16200, AT2G16270, AT2G16365, AT2G16580, AT2G16630, AT2G16790, AT2G16860, AT2G16895, AT2G16990, AT2G17000, AT2G17010, AT2G17020, AT2G17110, AT2G17170, AT2G17300,
AT2G17500, AT2G17525, AT2G17695, AT2G17860, AT2G17880, AT2G17960, AT2G18042, AT2G18200, AT2G18245, AT2G18340, AT2G18420, AT2G18560, AT2G18630, AT2G18690, AT2G18770, AT2G18890, AT2G18969, AT2G19150, AT2G19210, AT2G19400, AT2G19460, AT2G19572, AT2G19650, AT2G19790, AT2G19806,
AT2G19970, AT2G20030, AT2G20050, AT2G20080, AT2G20110, AT2G20362, AT2G20380, AT2G20550, AT2G20562, AT2G20590, AT2G21080, AT2G21120, AT2G21160, AT2G21250, AT2G21350, AT2G21420, AT2G21520, AT2G21570, AT2G21980, AT2G22080, AT2G22270, AT2G22335, AT2G22360, AT2G22520, AT2G22600,
AT2G22620, AT2G22660, AT2G22905, AT2G23020, AT2G23060, AT2G23210, AT2G23230, AT2G23440, AT2G23450, AT2G23755, AT2G24030, AT2G24040, AT2G24255, AT2G24285, AT2G24310, AT2G24460, AT2G24580, AT2G24600, AT2G24615, AT2G24834, AT2G24960, AT2G25120, AT2G25200, AT2G25220, AT2G25250,
AT2G25255, AT2G25260, AT2G25430, AT2G25510, AT2G25520, AT2G25610, AT2G25730, AT2G25740, AT2G25780, AT2G25790, AT2G25890, AT2G25910, AT2G25950, AT2G26050, AT2G26100, AT2G26135, AT2G26200, AT2G26360, AT2G26440, AT2G26450, AT2G26780, AT2G27080, AT2G27140, AT2G27160, AT2G27180,
AT2G27229, AT2G27410, AT2G27430, AT2G27440, AT2G27460, AT2G27500, AT2G27580, AT2G27650, AT2G27830, AT2G27850, AT2G27900, AT2G28080, AT2G28120, AT2G28130, AT2G28240, AT2G28310, AT2G28315, AT2G28540, AT2G28620, AT2G28625, AT2G28690, AT2G28710, AT2G28755, AT2G29065, AT2G29370,
AT2G29654, AT2G29670, AT2G29770, AT2G30050, AT2G30190, AT2G30310, AT2G30550, AT2G30766, AT2G30820, AT2G30830, AT2G30930, AT2G30960, AT2G30985, AT2G30990, AT2G31018, AT2G31080, AT2G31110, AT2G31220, AT2G31390, AT2G31460, AT2G31520, AT2G31670, AT2G31690, AT2G31790, AT2G31945,
AT2G32070, AT2G32179, AT2G32360, AT2G32520, AT2G32750, AT2G32840, AT2G33140, AT2G33160, AT2G33255, AT2G33320, AT2G33650, AT2G33705, AT2G34010, AT2G34150, AT2G34190, AT2G34315, AT2G34340, AT2G34360, AT2G34810, AT2G34820, AT2G35040, AT2G35260, AT2G35360, AT2G35470, AT2G35613,
AT2G35615, AT2G35743, AT2G35850, AT2G36130, AT2G36170, AT2G36560, AT2G36570, AT2G36632, AT2G36810, AT2G36950, AT2G37020, AT2G37050, AT2G37110, AT2G37140, AT2G37160, AT2G37190, AT2G37290, AT2G37362, AT2G37370, AT2G37400, AT2G37470, AT2G37478, AT2G37480, AT2G37585, AT2G37600,
AT2G37610, AT2G37700, AT2G37750, AT2G37880, AT2G38000, AT2G38152, AT2G38160, AT2G38304, AT2G38370, AT2G38740, AT2G38790, AT2G38870, AT2G38920, AT2G39020, AT2G39040, AT2G39360, AT2G39430, AT2G39518, AT2G39530, AT2G39850, AT2G39870, AT2G39975, AT2G39980, AT2G40116, AT2G40230,
AT2G40270, AT2G40430, AT2G40450, AT2G40460, AT2G40500, AT2G40630, AT2G40925, AT2G41040, AT2G41050, AT2G41225, AT2G41250, AT2G41380, AT2G41410, AT2G41451, AT2G41475, AT2G41480, AT2G41610, AT2G41640, AT2G41770, AT2G41810, AT2G41820, AT2G42060, AT2G42110, AT2G42320, AT2G42860,
AT2G42900, AT2G42980, AT2G42990, AT2G43030, AT2G43090, AT2G43240, AT2G43261, AT2G43300, AT2G43340, AT2G43460, AT2G43870, AT2G43880, AT2G43890, AT2G44065, AT2G44120, AT2G44130, AT2G44198, AT2G44280, AT2G44500, AT2G44530, AT2G45020, AT2G45120, AT2G45180, AT2G45220, AT2G45300,
AT2G45434, AT2G45460, AT2G45600, AT2G45610, AT2G45685, AT2G45730, AT2G45780, AT2G45850, AT2G46140, AT2G46160, AT2G46170, AT2G46290, AT2G46375, AT2G46420, AT2G46560, AT2G46600, AT2G46630, AT2G46690, AT2G46780, AT2G46915, AT2G47050, AT2G47150, AT2G47500, AT2G47550, AT2G47560,
AT2G47640, AT2G47660, AT2G47670, AT2G47740, AT2G47790, AT2G47970, AT2G48060, AT3G01015, AT3G01030, AT3G01142, AT3G01230, AT3G01270, AT3G01300, AT3G01620, AT3G01660, AT3G01810, AT3G01850, AT3G02010, AT3G02100, AT3G02160, AT3G02430, AT3G02610, AT3G03000, AT3G03080, AT3G03150,
AT3G03180, AT3G03270, AT3G03290, AT3G03610, AT3G03620, AT3G03670, AT3G03680, AT3G03776, AT3G03855, AT3G04000, AT3G04010, AT3G04140, AT3G04545, AT3G04640, AT3G04903, AT3G04990, AT3G05130, AT3G05300, AT3G05460, AT3G05570, AT3G05610, AT3G05670, AT3G05746, AT3G05810, AT3G05937,
AT3G06220, AT3G06530, AT3G06630, AT3G06778, AT3G06868, AT3G06920, AT3G06970, AT3G07080, AT3G07250, AT3G07320, AT3G07350, AT3G07450, AT3G07730, AT3G07750, AT3G07950, AT3G08670, AT3G08870, AT3G09030, AT3G09040, AT3G09180, AT3G09250, AT3G09310, AT3G09360, AT3G09405, AT3G09550,
AT3G09630, AT3G09980, AT3G10030, AT3G10040, AT3G10060, AT3G10090, AT3G10120, AT3G10260, AT3G10310, AT3G10415, AT3G10530, AT3G10580, AT3G10610, AT3G10815, AT3G10880, AT3G10970, AT3G10986, AT3G11100, AT3G11180, AT3G11390, AT3G11402, AT3G11580, AT3G11590, AT3G11600, AT3G11690,
AT3G11930, AT3G12340, AT3G12420, AT3G12760, AT3G12830, AT3G12860, AT3G12870, AT3G12880, AT3G12900, AT3G13040, AT3G13175, AT3G13228, AT3G13275, AT3G13500, AT3G13560, AT3G13594, AT3G13600, AT3G13660, AT3G13662, AT3G13677, AT3G13950, AT3G13965, AT3G14240, AT3G14430, AT3G14560,
AT3G14580, AT3G14760, AT3G14800, AT3G14960, AT3G15180, AT3G15359, AT3G15518, AT3G15534, AT3G15536, AT3G15548, AT3G15610, AT3G15830, AT3G15860, AT3G15940, AT3G16020, AT3G16190, AT3G16210, AT3G16280, AT3G16370, AT3G16560, AT3G16680, AT3G16800, AT3G16880, AT3G17020, AT3G17030,
AT3G17080, AT3G17152, AT3G17270, AT3G17350, AT3G17380, AT3G17580, AT3G17998, AT3G18230, AT3G18300, AT3G18760, AT3G18950, AT3G19020, AT3G19080, AT3G19100, AT3G19370, AT3G19470, AT3G19530, AT3G19540, AT3G19550, AT3G19615, AT3G19660, AT3G19680, AT3G19780, AT3G19810, AT3G19850,
AT3G20270, AT3G20460, AT3G20610, AT3G20730, AT3G20800, AT3G20820, AT3G20890, AT3G21120, AT3G21210, AT3G21310, AT3G21490, AT3G21590, AT3G21620, AT3G21710, AT3G21933, AT3G21965, AT3G22136, AT3G22150, AT3G22345, AT3G22470, AT3G22550, AT3G22560, AT3G22800, AT3G22910, AT3G22920,
AT3G22945, AT3G22961, AT3G22968, AT3G22970, AT3G23090, AT3G23245, AT3G23270, AT3G23310, AT3G23360, AT3G23420, AT3G23633, AT3G23870, AT3G23880, AT3G23910, AT3G24000, AT3G24070, AT3G24150, AT3G24190, AT3G24216, AT3G24230, AT3G24330, AT3G24490, AT3G24600, AT3G24670, AT3G24840,
AT3G24850, AT3G25030, AT3G25240, AT3G25260, AT3G25280, AT3G25410, AT3G25590, AT3G25600, AT3G25640, AT3G25700, AT3G25715, AT3G25719, AT3G25840, AT3G25870, AT3G26140, AT3G26265, AT3G26380, AT3G26390, AT3G26445, AT3G26470, AT3G26510, AT3G26730, AT3G26750, AT3G26800, AT3G26820,
AT3G26910, AT3G27025, AT3G27050, AT3G27180, AT3G27220, AT3G27270, AT3G27325, AT3G27330, AT3G27340, AT3G27350, AT3G27450, AT3G27570, AT3G27809, AT3G27895, AT3G27910, AT3G28220, AT3G28280, AT3G28500, AT3G28580, AT3G28630, AT3G28640, AT3G28650, AT3G28670, AT3G28780, AT3G28830,
AT3G28900, AT3G29033, AT3G29040, AT3G29170, AT3G29195, AT3G29255, AT3G29572, AT3G29634, AT3G29639, AT3G29768, AT3G29788, AT3G29789, AT3G30122, AT3G30510, AT3G31068, AT3G31314, AT3G31420, AT3G31422, AT3G32036, AT3G32047, AT3G33055, AT3G33058, AT3G33530, AT3G41979, AT3G42717,
AT3G42725, AT3G42727, AT3G42803, AT3G43110, AT3G43180, AT3G43315, AT3G43670, AT3G43910, AT3G43950, AT3G44090, AT3G44096, AT3G44235, AT3G44370, AT3G44450, AT3G44765, AT3G44830, AT3G44850, AT3G44935, AT3G45093, AT3G45180, AT3G45230, AT3G45252, AT3G45380, AT3G45577, AT3G45638,
AT3G45740, AT3G45840, AT3G46050, AT3G46280, AT3G46410, AT3G46570, AT3G46720, AT3G46770, AT3G46840, AT3G46870, AT3G46920, AT3G46990, AT3G47040, AT3G47160, AT3G47190, AT3G47330, AT3G47400, AT3G47410, AT3G47543, AT3G47590, AT3G47800, AT3G48080, AT3G48140, AT3G48208, AT3G48240,
AT3G48275, AT3G48344, AT3G48400, AT3G48420, AT3G48440, AT3G48460, AT3G48510, AT3G48650, AT3G48860, AT3G48900, AT3G48950, AT3G49040, AT3G49051, AT3G49115, AT3G49140, AT3G49142, AT3G49160, AT3G49162, AT3G49200, AT3G49210, AT3G49220, AT3G49300, AT3G49810, AT3G49900, AT3G49910,
AT3G49930, AT3G49950, AT3G50170, AT3G50295, AT3G50350, AT3G50376, AT3G50390, AT3G50560, AT3G50620, AT3G50651, AT3G50685, AT3G50720, AT3G50764, AT3G50850, AT3G50880, AT3G51057, AT3G51190, AT3G51230, AT3G51330, AT3G51440, AT3G51540, AT3G51660, AT3G51670, AT3G51690, AT3G51890,
AT3G51930, AT3G51990, AT3G52030, AT3G52110, AT3G52230, AT3G52260, AT3G52270, AT3G52460, AT3G52500, AT3G52527, AT3G52561, AT3G52605, AT3G52690, AT3G52860, AT3G52870, AT3G52957, AT3G52960, AT3G53080, AT3G53190, AT3G53220, AT3G53250, AT3G53310, AT3G53330, AT3G53380, AT3G53490,
AT3G53650, AT3G53730, AT3G53830, AT3G53870, AT3G53930, AT3G53960, AT3G53980, AT3G54000, AT3G54040, AT3G54160, AT3G54200, AT3G54310, AT3G54440, AT3G54460, AT3G54470, AT3G54750, AT3G55060, AT3G55230, AT3G55240, AT3G55390, AT3G55640, AT3G55646, AT3G55710, AT3G55720, AT3G55790,
AT3G55890, AT3G56080, AT3G56275, AT3G56420, AT3G56540, AT3G56610, AT3G56770, AT3G56880, AT3G57100, AT3G57420, AT3G57490, AT3G57710, AT3G57720, AT3G57785, AT3G57830, AT3G57840, AT3G57854, AT3G57890, AT3G58050, AT3G58060, AT3G58210, AT3G58220, AT3G58230, AT3G58280, AT3G58450,
AT3G58600, AT3G58770, AT3G59052, AT3G59270, AT3G59300, AT3G59440, AT3G59480, AT3G59540, AT3G59590, AT3G59660, AT3G59740, AT3G59780, AT3G59850, AT3G59940, AT3G60060, AT3G60150, AT3G60180, AT3G60320, AT3G60410, AT3G60490, AT3G60520, AT3G60670, AT3G60680, AT3G60730, AT3G60780,
AT3G60965, AT3G61160, AT3G61210, AT3G61260, AT3G61270, AT3G61300, AT3G61320, AT3G61410, AT3G61500, AT3G61560, AT3G61660, AT3G61690, AT3G61700, AT3G61723, AT3G61763, AT3G61770, AT3G61810, AT3G61820, AT3G61827, AT3G61829, AT3G61900, AT3G61920, AT3G61980, AT3G62000, AT3G62110,
AT3G62160, AT3G62260, AT3G62360, AT3G62570, AT3G62790, AT3G62840, AT3G62860, AT3G62950, AT3G63020, AT3G63210, AT3G63340, AT3G63480, AT4G00124, AT4G00300, AT4G00320, AT4G00350, AT4G00695, AT4G00700, AT4G00895, AT4G00905, AT4G00920, AT4G00955, AT4G00990, AT4G01110, AT4G01380,
AT4G01410, AT4G01460, AT4G01810, AT4G01935, AT4G01960, AT4G02110, AT4G02170, AT4G02370, AT4G02480, AT4G02655, AT4G02750, AT4G02800, AT4G02850, AT4G02910, AT4G02940, AT4G03010, AT4G03120, AT4G03260, AT4G03285, AT4G03292, AT4G03340, AT4G03370, AT4G03420, AT4G03440, AT4G03470,
AT4G03965, AT4G04990, AT4G05060, AT4G05090, AT4G05091, AT4G05230, AT4G05540, AT4G05630, AT4G06674, AT4G06700, AT4G06702, AT4G07940, AT4G08035, AT4G08145, AT4G08210, AT4G08220, AT4G08670, AT4G08867, AT4G08953, AT4G09060, AT4G09110, AT4G09120, AT4G09630, AT4G09660, AT4G09770,
AT4G10010, AT4G10060, AT4G10280, AT4G10480, AT4G10490, AT4G10500, AT4G10507, AT4G10520, AT4G10530, AT4G10600, AT4G10780, AT4G10800, AT4G10925, AT4G10950, AT4G10955, AT4G11040, AT4G11175, AT4G11216, AT4G11300, AT4G11350, AT4G11400, AT4G11500, AT4G11610, AT4G11730, AT4G11790,
AT4G11810, AT4G11910, AT4G11950, AT4G12050, AT4G12130, AT4G12240, AT4G12432, AT4G12450, AT4G12490, AT4G12510, AT4G12690, AT4G12850, AT4G12900, AT4G12950, AT4G13040, AT4G13210, AT4G13263, AT4G13370, AT4G13470, AT4G13630, AT4G13710, AT4G13780, AT4G13790, AT4G13840, AT4G14190,
AT4G14290, AT4G14368, AT4G14420, AT4G14500, AT4G14520, AT4G14600, AT4G14620, AT4G14622, AT4G14695, AT4G14810, AT4G14900, AT4G14930, AT4G15000, AT4G15040, AT4G15430, AT4G15620, AT4G15660, AT4G15670, AT4G15750, AT4G15953, AT4G16000, AT4G16045, AT4G16060, AT4G16070, AT4G16150,
AT4G16230, AT4G16670, AT4G16745, AT4G16765, AT4G16830, AT4G16915, AT4G16920, AT4G16935, AT4G17713, AT4G17718, AT4G17740, AT4G17800, AT4G17840, AT4G17940, AT4G17975, AT4G17990, AT4G18060, AT4G18250, AT4G18335, AT4G18340, AT4G18380, AT4G18425, AT4G18450, AT4G18596, AT4G18670

Transcription factor: MYB98 (AT4G18770)
